GO term: negative regulation of protein localization to chromatin
Species: Mus musculus
Database: Gene Ontology annotations
Description: Any process that stops, prevents, or reduces the frequency, rate or extent of protein localization to chromatin.
Identifier: GO:0120186
Synonyms: negative regulation of protein localisation to chromatin
Parent terms: is a negative regulation of protein localization; is a regulation of protein localization to chromatin
Regulates: negatively regulates protein localization to chromatin
Aspect: biological process
Evidence codes: IEA electronic annotation; IMP mutant phenotype; ISO sequence orthology

Genes annotated directly (3):
- Rnf4 (ring finger protein 4): acts upstream of or within, ISO | involved in, IEA; ISO
- Pias4 (protein inhibitor of activated STAT 4): acts upstream of or within, ISO | involved in, IEA; ISO
- Spi1 (Spi-1 proto-oncogene): involved in, IMP (occurs in neutrophil; has input Junb) PMID:30911105

Genes annotated directly: involved in, IEA; ISO (7):
Aurkb, Cdk2, Cdk9, Jak2, Prkaca, Sirt6, Vcp
